Organism: Homo sapiens
Source: TransmiR v3, ChIP-seq

Level 1: binding at a predicted promoter (257):
hsa-let-7a-1, hsa-let-7a-2, hsa-let-7d, hsa-let-7f-1, hsa-mir-100, hsa-mir-101-1, hsa-mir-10392, hsa-mir-10393, hsa-mir-10394, hsa-mir-10395, hsa-mir-10396a, hsa-mir-10396b, hsa-mir-10397, hsa-mir-10398, hsa-mir-10399, hsa-mir-10400, hsa-mir-10401, hsa-mir-10526, hsa-mir-106b, hsa-mir-107, hsa-mir-10a, hsa-mir-1179, hsa-mir-1183, hsa-mir-1184-1, hsa-mir-1199,
hsa-mir-12114, hsa-mir-12115, hsa-mir-12119, hsa-mir-12121, hsa-mir-12122, hsa-mir-12127, hsa-mir-12130, hsa-mir-12133, hsa-mir-12135, hsa-mir-12136, hsa-mir-1234, hsa-mir-1237, hsa-mir-1250, hsa-mir-125b-1, hsa-mir-1268b, hsa-mir-1271, hsa-mir-1285-2, hsa-mir-129-2, hsa-mir-1290, hsa-mir-1301, hsa-mir-1302-10, hsa-mir-1302-2, hsa-mir-1302-3, hsa-mir-1302-5, hsa-mir-1302-9,
hsa-mir-1305, hsa-mir-139, hsa-mir-146b, hsa-mir-152, hsa-mir-153-1, hsa-mir-1538, hsa-mir-15a, hsa-mir-16-1, hsa-mir-181a-2, hsa-mir-181b-2, hsa-mir-1843, hsa-mir-190a, hsa-mir-191, hsa-mir-195, hsa-mir-196a-1, hsa-mir-197, hsa-mir-21, hsa-mir-219a-1, hsa-mir-2355, hsa-mir-23a, hsa-mir-24-2, hsa-mir-25, hsa-mir-2682, hsa-mir-26a-1, hsa-mir-26a-2,
hsa-mir-26b, hsa-mir-27a, hsa-mir-2861, hsa-mir-3122, hsa-mir-3124, hsa-mir-3133, hsa-mir-3134, hsa-mir-3137, hsa-mir-3139, hsa-mir-3145, hsa-mir-3155a, hsa-mir-3176, hsa-mir-3178, hsa-mir-3180-4, hsa-mir-3183, hsa-mir-3184, hsa-mir-3188, hsa-mir-3193, hsa-mir-3196, hsa-mir-330, hsa-mir-335, hsa-mir-338, hsa-mir-339, hsa-mir-33b, hsa-mir-34a,
hsa-mir-3609, hsa-mir-3613, hsa-mir-3648-1, hsa-mir-3648-2, hsa-mir-3650, hsa-mir-3661, hsa-mir-3663, hsa-mir-3671, hsa-mir-3675, hsa-mir-3678, hsa-mir-3680-2, hsa-mir-3688-2, hsa-mir-3691, hsa-mir-371b, hsa-mir-3908, hsa-mir-3913-1, hsa-mir-3913-2, hsa-mir-3921, hsa-mir-3927, hsa-mir-3928, hsa-mir-3960, hsa-mir-422a, hsa-mir-425, hsa-mir-4256, hsa-mir-4267,
hsa-mir-4285, hsa-mir-4304, hsa-mir-4323, hsa-mir-4442, hsa-mir-4444-1, hsa-mir-4486, hsa-mir-4488, hsa-mir-4514, hsa-mir-4520-2, hsa-mir-4521, hsa-mir-4522, hsa-mir-4530, hsa-mir-4633, hsa-mir-4638, hsa-mir-4640, hsa-mir-4660, hsa-mir-4667, hsa-mir-4678, hsa-mir-4687, hsa-mir-4690, hsa-mir-4695, hsa-mir-4712, hsa-mir-4716, hsa-mir-4722, hsa-mir-4726,
hsa-mir-4728, hsa-mir-4729, hsa-mir-4734, hsa-mir-4737, hsa-mir-4745, hsa-mir-4746, hsa-mir-4750, hsa-mir-4751, hsa-mir-4754, hsa-mir-4757, hsa-mir-4793, hsa-mir-4795, hsa-mir-4796, hsa-mir-486-1, hsa-mir-497, hsa-mir-5002, hsa-mir-5004, hsa-mir-5088, hsa-mir-5093, hsa-mir-5188, hsa-mir-5194, hsa-mir-548al, hsa-mir-548d-2, hsa-mir-548e, hsa-mir-548f-3,
hsa-mir-548n, hsa-mir-548s, hsa-mir-548v, hsa-mir-551b, hsa-mir-5584, hsa-mir-5587, hsa-mir-561, hsa-mir-563, hsa-mir-564, hsa-mir-568, hsa-mir-5690, hsa-mir-5692c-2, hsa-mir-5693, hsa-mir-5696, hsa-mir-5703, hsa-mir-5704, hsa-mir-5708, hsa-mir-5787, hsa-mir-582, hsa-mir-592, hsa-mir-604, hsa-mir-6073, hsa-mir-6077, hsa-mir-6080, hsa-mir-6083,
hsa-mir-6089-1, hsa-mir-613, hsa-mir-6131, hsa-mir-617, hsa-mir-618, hsa-mir-626, hsa-mir-639, hsa-mir-6501, hsa-mir-6505, hsa-mir-651, hsa-mir-6529, hsa-mir-657, hsa-mir-661, hsa-mir-670, hsa-mir-6724-1, hsa-mir-6724-3, hsa-mir-6724-4, hsa-mir-6726, hsa-mir-6730, hsa-mir-6736, hsa-mir-6737, hsa-mir-6740, hsa-mir-6753, hsa-mir-6775, hsa-mir-6777,
hsa-mir-6780b, hsa-mir-6782, hsa-mir-6784, hsa-mir-6787, hsa-mir-6796, hsa-mir-6798, hsa-mir-6808, hsa-mir-6810, hsa-mir-6825, hsa-mir-6835, hsa-mir-6842, hsa-mir-6845, hsa-mir-6859-2, hsa-mir-6870, hsa-mir-6871, hsa-mir-6889, hsa-mir-7-2, hsa-mir-7-3, hsa-mir-760, hsa-mir-7705, hsa-mir-7845, hsa-mir-7976, hsa-mir-8072, hsa-mir-8075, hsa-mir-9-2,
hsa-mir-9-3, hsa-mir-92b, hsa-mir-93, hsa-mir-938, hsa-mir-9898, hsa-mir-9903, hsa-mir-9986

Level 2: binding at a promoter supported by high-throughput data (450):
hsa-mir-3912, hsa-mir-6843, hsa-mir-4642, hsa-mir-3926-1, hsa-mir-581, hsa-mir-6885, hsa-mir-6859-1, hsa-mir-6790, hsa-mir-4658, hsa-mir-593, hsa-mir-4448, hsa-mir-1254-1, hsa-mir-3128, hsa-mir-6735, hsa-mir-548ac, hsa-mir-6890, hsa-mir-4308, hsa-mir-1233-1, hsa-mir-2467, hsa-mir-502, hsa-mir-3157, hsa-mir-1255a, hsa-mir-4727, hsa-mir-6079, hsa-mir-4730,
hsa-mir-548am, hsa-mir-6827, hsa-mir-1303, hsa-mir-4804, hsa-mir-6748, hsa-mir-1302-4, hsa-mir-484, hsa-mir-6508, hsa-mir-6743, hsa-mir-941-4, hsa-mir-5010, hsa-let-7i, hsa-mir-4685, hsa-mir-301a, hsa-mir-5089, hsa-mir-8055, hsa-mir-554, hsa-mir-548d-1, hsa-mir-3652, hsa-mir-98, hsa-mir-940, hsa-mir-4706, hsa-mir-188, hsa-mir-3679, hsa-mir-658,
hsa-mir-6516, hsa-mir-6820, hsa-mir-3125, hsa-mir-567, hsa-mir-4326, hsa-mir-548aq, hsa-mir-590, hsa-mir-4519, hsa-mir-4765, hsa-mir-6751, hsa-mir-3605, hsa-mir-101-2, hsa-mir-8086, hsa-mir-941-1, hsa-mir-2909, hsa-mir-4504, hsa-mir-1278, hsa-mir-147b, hsa-mir-3611, hsa-mir-588, hsa-mir-6856, hsa-mir-7106, hsa-mir-6817, hsa-mir-4453, hsa-mir-623,
hsa-mir-1276, hsa-mir-5047, hsa-mir-4741, hsa-mir-4782, hsa-mir-5009, hsa-mir-6733, hsa-mir-3136, hsa-mir-324, hsa-mir-3646, hsa-mir-578, hsa-mir-6862-1, hsa-mir-7161, hsa-mir-7706, hsa-mir-7-1, hsa-mir-876, hsa-mir-1288, hsa-mir-550a-1, hsa-mir-6838, hsa-mir-1253, hsa-mir-3142, hsa-mir-1233-2, hsa-mir-375, hsa-mir-6786, hsa-mir-146a, hsa-mir-3944,
hsa-mir-3177, hsa-mir-873, hsa-mir-1291, hsa-mir-28, hsa-mir-4644, hsa-mir-4470, hsa-mir-3942, hsa-mir-6764, hsa-mir-3618, hsa-mir-4422, hsa-mir-130b, hsa-mir-6882, hsa-mir-1236, hsa-mir-501, hsa-mir-6752, hsa-mir-4786, hsa-mir-3655, hsa-mir-5706, hsa-mir-5006, hsa-mir-579, hsa-mir-933, hsa-mir-648, hsa-mir-30c-1, hsa-mir-548aw, hsa-mir-5588,
hsa-mir-6717, hsa-mir-941-3, hsa-mir-3684, hsa-mir-6851, hsa-mir-625, hsa-mir-580, hsa-mir-4797, hsa-mir-1281, hsa-mir-637, hsa-mir-500b, hsa-mir-4738, hsa-mir-6515, hsa-mir-500a, hsa-mir-4781, hsa-mir-6895, hsa-mir-5582, hsa-mir-27b, hsa-mir-103a-1, hsa-mir-609, hsa-mir-6832, hsa-mir-5581, hsa-mir-3179-1, hsa-mir-4777, hsa-mir-1178, hsa-mir-659,
hsa-mir-941-5, hsa-mir-5001, hsa-mir-4263, hsa-mir-4651, hsa-mir-3181, hsa-mir-630, hsa-mir-6761, hsa-mir-3160-1, hsa-mir-3135a, hsa-mir-4720, hsa-mir-4292, hsa-mir-1293, hsa-mir-6874, hsa-mir-103a-2, hsa-mir-4676, hsa-mir-3653, hsa-mir-6859-3, hsa-mir-632, hsa-mir-3936, hsa-mir-877, hsa-mir-7111, hsa-mir-558, hsa-mir-6850, hsa-mir-3199-2, hsa-mir-6739,
hsa-mir-6830, hsa-mir-555, hsa-mir-6849, hsa-mir-1306, hsa-mir-8077, hsa-mir-3916, hsa-mir-3192, hsa-mir-6734, hsa-mir-1343, hsa-mir-3651, hsa-mir-7974, hsa-mir-6847, hsa-mir-3179-4, hsa-mir-378j, hsa-mir-378a, hsa-mir-548b, hsa-mir-1273d, hsa-mir-3127, hsa-mir-4762, hsa-mir-6846, hsa-mir-4441, hsa-mir-6816, hsa-mir-340, hsa-mir-1302-11, hsa-mir-499a,
hsa-mir-30e, hsa-mir-643, hsa-mir-4485, hsa-mir-6837, hsa-mir-548u, hsa-mir-3939, hsa-mir-937, hsa-mir-6854, hsa-mir-3153, hsa-mir-4447, hsa-mir-3654, hsa-mir-3607, hsa-mir-6132, hsa-mir-559, hsa-mir-2278, hsa-mir-3173, hsa-mir-8076, hsa-mir-5697, hsa-mir-6800, hsa-mir-4647, hsa-mir-550a-2, hsa-mir-3146, hsa-mir-1180, hsa-mir-664b, hsa-mir-194-2,
hsa-mir-1294, hsa-mir-5687, hsa-mir-4707, hsa-mir-6865, hsa-mir-611, hsa-mir-1226, hsa-mir-576, hsa-mir-1266, hsa-mir-1296, hsa-mir-6776, hsa-mir-4755, hsa-mir-4655, hsa-mir-6785, hsa-mir-1227, hsa-mir-23b, hsa-mir-2277, hsa-mir-4438, hsa-mir-1285-1, hsa-mir-320a, hsa-mir-647, hsa-mir-644a, hsa-mir-664a, hsa-mir-6857, hsa-mir-6809, hsa-mir-3909,
hsa-mir-4295, hsa-mir-6844, hsa-mir-6864, hsa-mir-4659a, hsa-mir-3658, hsa-mir-32, hsa-mir-4668, hsa-mir-1307, hsa-mir-186, hsa-mir-6877, hsa-mir-7851, hsa-mir-6506, hsa-mir-627, hsa-mir-29b-2, hsa-mir-1908, hsa-mir-378g, hsa-mir-5091, hsa-mir-2116, hsa-mir-454, hsa-mir-548l, hsa-mir-1248, hsa-mir-548bb, hsa-mir-4469, hsa-mir-4785, hsa-mir-3158-1,
hsa-mir-6789, hsa-mir-1255b-2, hsa-mir-4511, hsa-mir-5585, hsa-mir-6070, hsa-mir-6081, hsa-mir-4742, hsa-mir-636, hsa-mir-6852, hsa-mir-3610, hsa-mir-5094, hsa-mir-3064, hsa-mir-5090, hsa-mir-6803, hsa-mir-192, hsa-let-7g, hsa-mir-6755, hsa-mir-4677, hsa-mir-2110, hsa-mir-1322, hsa-mir-6133, hsa-mir-3614, hsa-mir-4523, hsa-mir-660, hsa-mir-140,
hsa-mir-3917, hsa-mir-6855, hsa-mir-4440, hsa-mir-30d, hsa-mir-6797, hsa-mir-6781, hsa-mir-548aa-2, hsa-mir-6861, hsa-mir-4748, hsa-mir-6759, hsa-mir-4779, hsa-mir-4512, hsa-mir-301b, hsa-mir-6738, hsa-mir-4489, hsa-mir-4515, hsa-mir-744, hsa-mir-1287, hsa-mir-3163, hsa-mir-943, hsa-mir-1292, hsa-mir-3189, hsa-mir-1181, hsa-mir-362, hsa-mir-6801,
hsa-mir-4774, hsa-mir-4434, hsa-mir-5682, hsa-mir-1273c, hsa-mir-3662, hsa-mir-4723, hsa-mir-1304, hsa-mir-4498, hsa-mir-6514, hsa-mir-30b, hsa-mir-4766, hsa-mir-1539, hsa-mir-4749, hsa-mir-6511b-2, hsa-mir-8066, hsa-mir-6758, hsa-mir-4467, hsa-mir-4639, hsa-mir-6848, hsa-mir-589, hsa-mir-6754, hsa-mir-4672, hsa-mir-941-2, hsa-mir-4657, hsa-mir-762,
hsa-mir-320b-2, hsa-mir-562, hsa-mir-6805, hsa-mir-544b, hsa-mir-3150a, hsa-mir-4663, hsa-mir-95, hsa-mir-5000, hsa-mir-33a, hsa-mir-5591, hsa-mir-6783, hsa-mir-6806, hsa-mir-6894, hsa-mir-4500, hsa-mir-3692, hsa-mir-1915, hsa-mir-378d-2, hsa-mir-597, hsa-mir-6878, hsa-mir-624, hsa-mir-6728, hsa-mir-6862-2, hsa-mir-128-1, hsa-mir-6747, hsa-mir-6818,
hsa-mir-548a-3, hsa-mir-29c, hsa-mir-4784, hsa-mir-1289-1, hsa-mir-4315-2, hsa-mir-6804, hsa-mir-6741, hsa-mir-6879, hsa-mir-6869, hsa-mir-8063, hsa-mir-628, hsa-mir-6084, hsa-mir-939, hsa-mir-3165, hsa-mir-6769a, hsa-mir-4503, hsa-mir-4771-2, hsa-mir-6802, hsa-mir-4534, hsa-mir-4315-1, hsa-mir-640, hsa-mir-6824, hsa-mir-671, hsa-mir-591, hsa-mir-548ar,
hsa-mir-6866, hsa-mir-3115, hsa-mir-1825, hsa-mir-4721, hsa-mir-553, hsa-mir-6793, hsa-mir-3680-1, hsa-mir-3657, hsa-mir-6512, hsa-mir-6812, hsa-mir-922, hsa-mir-6826, hsa-mir-550a-3, hsa-mir-3132, hsa-mir-6780a, hsa-mir-3677, hsa-mir-586, hsa-let-7f-2, hsa-mir-638, hsa-mir-6822, hsa-mir-6766, hsa-mir-6509, hsa-mir-548o-2, hsa-mir-4709, hsa-mir-3140,
hsa-mir-6853, hsa-mir-7110, hsa-mir-455, hsa-mir-3656, hsa-mir-1914, hsa-mir-532, hsa-mir-4744, hsa-mir-4458, hsa-mir-4449, hsa-mir-6868, hsa-mir-4646, hsa-mir-548at, hsa-mir-761, hsa-mir-3130-2, hsa-mir-24-1, hsa-mir-4312, hsa-mir-635, hsa-mir-6840, hsa-mir-423, hsa-mir-4506, hsa-mir-1256, hsa-mir-7109, hsa-mir-3121, hsa-mir-4459, hsa-mir-6125

Transcription factor: KDM2A (lysine demethylase 2A)
